Organism: Arabidopsis thaliana
Source: Gene Ontology annotations
Aspect: biological process
Evidence codes: NAS non-traceable author statement

Genes annotated directly (1):
- LTP2 (lipid transfer protein 2): acts upstream of or within, NAS PMID:10940464

GO term: phospholipid transfer to membrane
The transfer of a phospholipid from its site of synthesis to the plasma membrane.
Identifier: GO:0006649
Parent terms: is a phospholipid transport; part of membrane organization
